# neuron differentiation

Organism: Homo sapiens
Source: miEAA, miRPathDB GO Biological process mature

microRNAs (61):
hsa-miR-1-3p, hsa-miR-101-3p, hsa-miR-1179, hsa-miR-1181, hsa-miR-124-3p, hsa-miR-125a-5p, hsa-miR-125b-5p, hsa-miR-126-3p, hsa-miR-128-1-5p, hsa-miR-128-2-5p, hsa-miR-135a-5p, hsa-miR-145-5p, hsa-miR-148a-3p, hsa-miR-148b-3p, hsa-miR-153-3p, hsa-miR-190a-3p, hsa-miR-199a-5p, hsa-miR-200a-3p, hsa-miR-200b-3p, hsa-miR-200c-3p, hsa-miR-203a-3p, hsa-miR-205-5p, hsa-miR-206, hsa-miR-21-5p, hsa-miR-214-3p,
hsa-miR-218-5p, hsa-miR-22-3p, hsa-miR-223-3p, hsa-miR-224-5p, hsa-miR-29a-3p, hsa-miR-29b-3p, hsa-miR-29c-3p, hsa-miR-30a-5p, hsa-miR-30c-5p, hsa-miR-31-3p, hsa-miR-3150a-3p, hsa-miR-320c, hsa-miR-33b-5p, hsa-miR-34a-5p, hsa-miR-376c-3p, hsa-miR-378a-3p, hsa-miR-429, hsa-miR-448, hsa-miR-451a, hsa-miR-4667-5p, hsa-miR-4700-5p, hsa-miR-4799-5p, hsa-miR-5011-5p, hsa-miR-519a-3p, hsa-miR-519c-3p,
hsa-miR-6132, hsa-miR-663a, hsa-miR-6763-5p, hsa-miR-6825-5p, hsa-miR-6836-5p, hsa-miR-6885-5p, hsa-miR-765, hsa-miR-8089, hsa-miR-9-3p, hsa-miR-9-5p, hsa-miR-96-5p
